# PAR polarity complex (GO:0120157)

Organism: Mus musculus
Source: miEAA, GO Annotations indirect mature

microRNAs (10):
- mmu-miR-466p-3p
- mmu-miR-466l-5p
- mmu-miR-466c-3p
- mmu-miR-181a-5p
- mmu-miR-466k
- mmu-miR-466d-5p
- mmu-miR-881-3p
- mmu-miR-466i-5p
- mmu-miR-466b-3p
- mmu-miR-376c-3p
